# PMC4688235 F2

Organism: Homo sapiens
Source: Enrichr library PFOCR Pathways 2023
Set type: genes read from a pathway figure of a published paper
Resource: https://pfocr.wikipathways.org/

Genes (21):
CCL5 CGAS IFI16 IFI203 IFI203-PS IFI204 IFI205 IFI206 IFI207 IFI208 IFI209 IFI211 IFI213 IFI214 MAVS MNDAL MYD88 TLR3 TLR7 TLR8 TLR9

Study: PMC4688235
